Organism: Mus musculus
Source: miEAA, miRWalk Organs mature

microRNAs (9):
mmu-miR-125b-5p mmu-miR-143-3p mmu-miR-10a-5p mmu-miR-100-3p mmu-miR-145a-5p mmu-miR-100-5p mmu-miR-10a-3p mmu-miR-1a-3p mmu-miR-130a-3p

microRNA set: Myocytes Smooth Muscle
